Set: ekc/keops complex
Species: Homo sapiens
Database: Harmonizome dataset COMPARTMENTS Text-mining Protein Localization Evidence Scores
Description: A protein complex proposed to be involved in transcription as well as promoting telomere uncapping and telomere elongation. For example, in Saccharomyces cerevisiae the complex contains Bud32p, Kae1p, Gon7p, Cgi121p, and Pcc1p. (Gene Ontology, GO_0000408)
Set type: cellular component
Association: protein-cellular component associations from automated text-mining of biomedical literature
Measurement: association by text-mining

Genes (7):
TP53RK LAGE3 OSGEP PRAME CUL2 PRKN AKT1
